# Kidney (part 2 of 6)

Organism: Homo sapiens
Source: Enrichr library Jensen TISSUES
Set type: genes or proteins expressed in a tissue or cell type
Resource: http://tissues.jensenlab.org/

Genes, continued:
CIMIP2A, CIMIP2B, CIMIP2C, CIMIP4, CIMIP6, CINP, CIP2A, CIPC, CIRBP, CIROZ, CIRSR, CISD1, CISD2, CISD3, CISH, CIT, CITED1, CITED2, CITED4, CIZ1, CKAP2, CKAP2L, CKAP4, CKAP5, CKB,
CKLF, CKM, CKMT1A, CKMT1B, CKMT2, CKS1B, CKS2, CLASP1, CLASP2, CLASRP, CLBA1, CLCA1, CLCA2, CLCA4, CLCC1, CLCF1, CLCN2, CLCN3, CLCN4, CLCN5, CLCN6, CLCN7, CLCNKA, CLCNKB, CLDN1,
CLDN10, CLDN11, CLDN12, CLDN14, CLDN15, CLDN16, CLDN18, CLDN19, CLDN2, CLDN20, CLDN25, CLDN3, CLDN4, CLDN5, CLDN6, CLDN7, CLDN8, CLDN9, CLDND1, CLDND2, CLEC10A, CLEC11A, CLEC12A, CLEC14A, CLEC16A,
CLEC17A, CLEC18A, CLEC18B, CLEC18C, CLEC1A, CLEC2B, CLEC2D, CLEC3A, CLEC3B, CLEC4C, CLEC4D, CLEC4E, CLEC4F, CLEC4M, CLEC7A, CLGN, CLHC1, CLIC1, CLIC2, CLIC3, CLIC4, CLIC5, CLIC6, CLINT1, CLIP1,
CLIP2, CLIP3, CLIP4, CLK1, CLK2, CLK3, CLK4, CLMB, CLMN, CLMP, CLN3, CLN5, CLN6, CLN8, CLNK, CLNS1A, CLOCK, CLP1, CLPB, CLPP, CLPS, CLPSL2, CLPTM1, CLPTM1L, CLPX,
CLRN1, CLRN2, CLRN3, CLSTN1, CLSTN2, CLSTN3, CLTA, CLTB, CLTC, CLTCL1, CLTRN, CLU, CLUH, CLUL1, CLVS1, CLVS2, CLXN, CLYBL, CMA1, CMAHP, CMAS, CMBL, CMC1, CMC2, CMC4,
CMIP, CMKLR1, CMKLR2, CMPK1, CMPK2, CMSS1, CMTM1, CMTM2, CMTM3, CMTM4, CMTM5, CMTM6, CMTM7, CMTM8, CMTR1, CMTR2, CMYA5, CNBD1, CNBD2, CNBP, CNDP1, CNDP2, CNEP1R1, CNFN, CNGA1,
CNGB1, CNGB3, CNIH1, CNIH2, CNIH3, CNIH4, CNKSR1, CNKSR2, CNKSR3, CNMD, CNN1, CNN2, CNN3, CNNM1, CNNM2, CNNM3, CNNM4, CNOT1, CNOT10, CNOT11, CNOT12, CNOT2, CNOT3, CNOT4, CNOT6,
CNOT6L, CNOT7, CNOT8, CNOT9, CNP, CNPPD1, CNPY1, CNPY2, CNPY3, CNPY4, CNR1, CNR2, CNRIP1, CNST, CNTD1, CNTF, CNTFR, CNTLN, CNTN1, CNTN2, CNTN3, CNTN4, CNTN5, CNTN6, CNTNAP1,
CNTNAP3, CNTNAP3B, CNTNAP4, CNTRL, CNTROB, COA1, COA3, COA4, COA5, COA6, COA7, COASY, COBL, COBLL1, COCH, COG1, COG2, COG3, COG4, COG5, COG6, COG7, COG8, COIL, COL10A1,
COL11A1, COL11A2, COL12A1, COL13A1, COL14A1, COL15A1, COL16A1, COL17A1, COL18A1, COL19A1, COL1A1, COL1A2, COL20A1, COL21A1, COL22A1, COL23A1, COL24A1, COL25A1, COL27A1, COL28A1, COL3A1, COL4A1, COL4A2, COL4A3, COL4A4,
COL4A5, COL4A6, COL5A1, COL5A2, COL5A3, COL6A1, COL6A2, COL6A3, COL6A5, COL6A6, COL7A1, COL8A1, COL8A2, COL9A2, COL9A3, COLCA1, COLEC10, COLEC11, COLEC12, COLGALT1, COLGALT2, COMMD1, COMMD10, COMMD2, COMMD3,
COMMD4, COMMD5, COMMD6, COMMD7, COMMD8, COMMD9, COMP, COMT, COMTD1, COP1, COPA, COPB1, COPB2, COPE, COPG1, COPG2, COPRS, COPS2, COPS3, COPS4, COPS5, COPS6, COPS7A, COPS7B, COPS8,
COPS9, COPZ1, COPZ2, COQ10A, COQ10B, COQ2, COQ3, COQ4, COQ5, COQ6, COQ7, COQ8A, COQ8B, COQ9, CORIN, CORO1A, CORO1B, CORO1C, CORO2A, CORO2B, CORO6, CORO7-PAM16, CORT, COTL1, COX10,
COX11, COX14, COX15, COX16, COX17, COX18, COX19, COX20, COX4I1, COX4I2, COX5A, COX5B, COX6A1, COX6A1P2, COX6A2, COX6B1, COX6C, COX7A1, COX7A2, COX7A2L, COX7B, COX7C, COX8A, COX8C, COXFA4,
COXFA4L2, COXFA4L3, CP, CPA1, CPA3, CPA4, CPA5, CPAMD8, CPAP, CPB1, CPB2, CPD, CPE, CPEB1, CPEB2, CPEB3, CPEB4, CPED1, CPLANE1, CPLANE2, CPLX4, CPM, CPN1, CPN2, CPNE1,
CPNE2, CPNE3, CPNE4, CPNE5, CPNE6, CPNE7, CPNE8, CPNE9, CPO, CPOX, CPPED1, CPQ, CPS1, CPSF1, CPSF2, CPSF3, CPSF4, CPSF4L, CPSF6, CPSF7, CPT1A, CPT1B, CPT1C, CPT2, CPTP,
CPVL, CPXM1, CPXM2, CR1, CR1L, CR2, CRABP1, CRABP2, CRACD, CRACDL, CRACR2A, CRACR2B, CRADD, CRAMP1, CRAT, CRB2, CRB3, CRBN, CRCP, CREB1, CREB3, CREB3L1, CREB3L2, CREB3L3, CREB3L4,
CREB5, CREBBP, CREBL2, CREBRF, CREBZF, CREG1, CRELD1, CRELD2, CREM, CRH, CRHBP, CRHR2, CRIM1, CRIP1, CRIP2, CRIP3, CRIPAK, CRIPT, CRIPTO, CRISP1, CRISP3, CRISPLD1, CRISPLD2, CRK, CRKL,
CRLF1, CRLF3, CRLS1, CRMP1, CRNKL1, CROCC, CROT, CRP, CRPPA, CRTAC1, CRTAM, CRTAP, CRTC1, CRTC2, CRTC3, CRX, CRY1, CRY2, CRYAA, CRYAB, CRYBA2, CRYBB2, CRYBB3, CRYBG1, CRYBG2,
CRYBG3, CRYGB, CRYGN, CRYGS, CRYL1, CRYM, CRYZ, CRYZL1, CS, CSAD, CSDC2, CSDE1, CSE1L, CSF1, CSF1R, CSF2RA, CSF2RB, CSF3, CSF3R, CSGALNACT1, CSGALNACT2, CSK, CSKMT, CSMD2, CSMD3,
CSN2, CSNK1A1, CSNK1A1L, CSNK1D, CSNK1E, CSNK1G1, CSNK1G2, CSNK1G3, CSNK2A1, CSNK2A2, CSNK2B, CSPG4, CSPG5, CSPP1, CSRNP1, CSRNP2, CSRNP3, CSRP1, CSRP2, CST1, CST2, CST3, CST4, CST5, CST6,
CST8, CST9, CSTA, CSTB, CSTF1, CSTF2, CSTF2T, CSTF3, CSTPP1, CT45A1, CT45A2, CT45A5, CT47A12, CT47A2, CT47B1, CT83, CTAGE1, CTAGE4, CTAGE8, CTAGE9, CTBP1, CTBP2, CTBS, CTC1, CTCF,
CTDNEP1, CTDP1, CTDSP1, CTDSP2, CTDSPL, CTDSPL2, CTF1, CTH, CTHRC1, CTIF, CTNNA1, CTNNA2, CTNNA3, CTNNAL1, CTNNB1, CTNNBIP1, CTNNBL1, CTNND1, CTNND2, CTNS, CTPS1, CTPS2, CTR9, CTRL, CTSA,
CTSB, CTSC, CTSD, CTSF, CTSG, CTSH, CTSK, CTSL, CTSS, CTSV, CTSW, CTSZ, CTTN, CTTNBP2, CTTNBP2NL, CTU1, CTU2, CTXN1, CTXN2, CTXN3, CUBN, CUEDC1, CUEDC2, CUL1, CUL2,
CUL3, CUL4A, CUL4B, CUL5, CUL7, CUL9, CUTA, CUTC, CUX1, CUX2, CWC22, CWC25, CWC27, CWF19L1, CWF19L2, CWH43, CX3CL1, CX3CR1, CXADR, CXCL1, CXCL10, CXCL11, CXCL12, CXCL13, CXCL14,
CXCL16, CXCL2, CXCL3, CXCL8, CXCL9, CXCR1, CXCR4, CXCR5, CXCR6, CXorf38, CXorf58, CXorf65, CXorf66, CXXC1, CXXC4, CXXC5, CYB561, CYB561A3, CYB561D1, CYB561D2, CYB5A, CYB5B, CYB5D1, CYB5D2, CYB5R1,
CYB5R2, CYB5R3, CYB5R4, CYB5R5, CYBA, CYBB, CYBC1, CYBRD1, CYC1, CYCS, CYFIP1, CYFIP2, CYGB, CYLC1, CYLD, CYP17A1, CYP1A1, CYP1B1, CYP20A1, CYP24A1, CYP26B1, CYP27A1, CYP27B1, CYP2A13, CYP2A7,
CYP2B6, CYP2C19, CYP2C8, CYP2C9, CYP2D6, CYP2E1, CYP2J2, CYP2R1, CYP2S1, CYP2U1, CYP2W1, CYP39A1, CYP3A4, CYP3A5, CYP3A7, CYP46A1, CYP4A11, CYP4A22, CYP4B1, CYP4F11, CYP4F12, CYP4F2, CYP4F22, CYP4F3, CYP4V2,
CYP4X1, CYP4Z1, CYP51A1, CYP7A1, CYP7B1, CYP8B1, CYREN, CYRIA, CYRIB, CYS1, CYSLTR1, CYSLTR2, CYSRT1, CYSTM1, CYTH1, CYTH2, CYTH3, CYTH4, CYTIP, CYYR1, CZIB, D2HGDH, D3DNK7, D6REZ9, D6RHG8,
DAAM1, DAAM2, DAB1, DAB2, DAB2IP, DACH1, DACH2, DACT1, DACT2, DACT3, DAD1, DAG1, DAGLA, DAGLB, DALRD3, DAND5, DAO, DAOA, DAP, DAP3, DAPK1, DAPK2, DAPK3, DAPL1, DAPP1,
DARS1, DARS2, DAW1, DAXX, DAZ2, DAZ3, DAZ4, DAZAP1, DAZAP2, DAZL, DBF4, DBF4B, DBH, DBI, DBN1, DBNDD1, DBNDD2, DBNL, DBP, DBR1, DBT, DBX1, DBX2, DCAF1, DCAF10,
DCAF11, DCAF12, DCAF12L1, DCAF12L2, DCAF13, DCAF15, DCAF16, DCAF17, DCAF4, DCAF4L1, DCAF4L2, DCAF5, DCAF6, DCAF7, DCAF8, DCAF8L1, DCAKD, DCBLD1, DCBLD2, DCC, DCD, DCDC1, DCDC2, DCDC2B, DCDC2C,
DCHS1, DCHS2, DCK, DCLK1, DCLK2, DCLK3, DCLRE1A, DCLRE1B, DCLRE1C, DCN, DCP1B, DCP2, DCPH1, DCPS, DCST1, DCSTAMP, DCTD, DCTN1, DCTN2, DCTN3, DCTN4, DCTN5, DCTN6, DCTPP1, DCUN1D1,
DCUN1D2, DCUN1D3, DCUN1D4, DCUN1D5, DCX, DCXR, DDA1, DDAH1, DDAH2, DDB1, DDB2, DDC, DDHD1, DDHD2, DDI1, DDI2, DDIAS, DDIT3, DDIT4, DDIT4L, DDN, DDO, DDOST, DDR1, DDR2,
DDRGK1, DDT, DDTL, DDX1, DDX10, DDX11, DDX17, DDX18, DDX19A, DDX19B, DDX20, DDX21, DDX23, DDX24, DDX25, DDX27, DDX28, DDX31, DDX39A, DDX39B, DDX3X, DDX3Y, DDX4, DDX41, DDX42,
DDX43, DDX46, DDX47, DDX49, DDX5, DDX50, DDX51, DDX52, DDX53, DDX54, DDX55, DDX56, DDX59, DDX6, DDX60, DDX60L, DEAF1, DECR1, DECR2, DEDD, DEDD2, DEF6, DEF8, DEFA1, DEFA1B,
DEFA3, DEFB1, DEFB104B, DEFB108B, DEFB110, DEFB112, DEFB113, DEFB114, DEFB115, DEFB116, DEFB118, DEFB119, DEFB121, DEFB125, DEFB127, DEFB129, DEFB130A, DEFB131A, DEFB133, DEFB134, DEGS1, DEGS2, DEK, DELE1, DEMA1,
DENND10, DENND1A, DENND1B, DENND1C, DENND2A, DENND2B, DENND2C, DENND2D, DENND3, DENND4A, DENND4B, DENND4C, DENND5A, DENND5B, DENND6A, DENND6B, DENR, DEPDC1, DEPDC1B, DEPDC4, DEPDC5, DEPDC7, DEPP1, DEPTOR, DERA,
DERL1, DERL2, DERL3, DES, DESI1, DESI2, DET1, DEUP1, DEXI, DFFA, DFFB, DGAT1, DGAT2, DGAT2L6, DGCR2, DGCR6, DGCR6L, DGCR8, DGKA, DGKD, DGKE, DGKH, DGKI, DGKQ, DGKZ,
DGLUCY, DGUOK, DHAS1, DHCR24, DHCR7, DHDDS, DHDH, DHFR, DHFR2, DHH, DHODH, DHPS, DHRS1, DHRS11, DHRS12, DHRS13, DHRS2, DHRS3, DHRS4, DHRS4L2, DHRS7, DHRS7B, DHRS7C, DHRS9, DHRSX,
DHTKD1, DHX15, DHX16, DHX29, DHX30, DHX32, DHX33, DHX34, DHX35, DHX36, DHX37, DHX38, DHX40, DHX57, DHX58, DHX8, DHX9, DIABLO, DIAPH1, DIAPH2, DIAPH3, DICER1, DIDO1, DIMT1, DIO1,
DIO2, DIP2A, DIP2B, DIP2C, DIP2C-AS1, DIPK1A, DIPK1B, DIPK2A, DIPK2B, DIRAS1, DIRAS2, DIRAS3, DIRC1, DIRC3, DIS3, DIS3L, DIS3L2, DISC1, DISP1, DISP2, DISP3, DIXDC1, DKC1, DKFZP666M039, DKFZP667F0711,
DKFZP779J2370, DKK1, DKK2, DKK3, DKK4, DKKL1, DLAT, DLC1, DLD, DLEC1, DLEU1, DLEU2L, DLG1, DLG2, DLG3, DLG4, DLG5, DLGAP1, DLGAP2, DLGAP3, DLGAP4, DLGAP5, DLK1, DLK2, DLL1,
DLL3, DLL4, DLST, DLX1, DLX2, DLX3, DLX4, DLX6, DMAC1, DMAC2, DMAC2L, DMAP1, DMBT1, DMBX1, DMD, DMGDH, DMKN, DMP1, DMPK, DMRT1, DMRT2, DMRTA1, DMRTA2, DMRTB1, DMRTC2,
DMTF1, DMTN, DMWD, DMXL1, DMXL2, DNA2, DNAAF1, DNAAF10, DNAAF11, DNAAF2, DNAAF3, DNAAF4, DNAAF5, DNAAF6, DNAAF8, DNAAF9, DNAH1, DNAH10, DNAH11, DNAH12, DNAH14, DNAH17, DNAH3, DNAH5, DNAH6,
DNAH7, DNAH8, DNAH9, DNAI1, DNAI3, DNAI4, DNAI7, DNAJA1, DNAJA2, DNAJA3, DNAJA4, DNAJB1, DNAJB11, DNAJB12, DNAJB13, DNAJB14, DNAJB2, DNAJB4, DNAJB5, DNAJB6, DNAJB7, DNAJB9, DNAJC1, DNAJC10, DNAJC11,
DNAJC12, DNAJC13, DNAJC14, DNAJC15, DNAJC16, DNAJC17, DNAJC18, DNAJC19, DNAJC2, DNAJC21, DNAJC22, DNAJC24, DNAJC25, DNAJC25-GNG10, DNAJC27, DNAJC28, DNAJC3, DNAJC30, DNAJC4, DNAJC5, DNAJC6, DNAJC7, DNAJC8, DNAJC9, DNAL1,
DNAL4, DNALI1, DNASE1, DNASE1L1, DNASE1L2, DNASE1L3, DNASE2, DNER, DNHD1, DNLZ, DNM1, DNM1L, DNM2, DNM3, DNMBP, DNMT1, DNMT3A, DNMT3B, DNMT3L, DNPEP, DNPH1, DNTTIP1, DNTTIP2, DOC2B, DOCK1,
DOCK10, DOCK11, DOCK2, DOCK3, DOCK4, DOCK5, DOCK6, DOCK7, DOCK8, DOCK8-AS1, DOCK9, DOHH, DOK1, DOK2, DOK3, DOK4, DOK5, DOK6, DOK7, DOLK, DOLPP1, DONSON, DOP1A, DOP1B, DORIP1,
DOT1L, DPAGT1, DPCD, DPEP1, DPEP2, DPF2, DPF3, DPH1, DPH2, DPH3, DPH5, DPH6, DPH7, DPM1, DPM2, DPM3, DPP10, DPP4, DPP6, DPP7, DPP8, DPP9, DPPA2, DPPA3, DPPA4,
DPPA5, DPRX, DPT, DPY19L1, DPY19L2, DPY19L3, DPY19L4, DPY30, DPYD, DPYS, DPYSL2, DPYSL3, DPYSL4, DPYSL5, DQX1, DR1, DRAM1, DRAM2, DRAP1, DRC1, DRC10, DRC11, DRC12, DRC2, DRC3,
DRC4, DRC5, DRC7, DRC8, DRC9, DRD1, DRD2, DRD5, DRG1, DRG2, DRGX, DRICH1, DROSHA, DRP2, DSC1, DSC2, DSC3, DSCAM, DSCAML1, DSCC1, DSCR4, DSCR8, DSE, DSEL, DSG1,
DSG2, DSG3, DSG4, DSN1, DSP, DSPP, DST, DSTN, DSTYK, DTD1, DTD2, DTHD1, DTNA, DTNB, DTNBP1, DTWD1, DTWD2, DTX1, DTX2, DTX3, DTX3L, DTX4, DTYMK, DUOX1, DUOX2,
DUOXA1, DUOXA2, DUS1L, DUS2, DUS3L, DUS4L, DUSP1, DUSP10, DUSP11, DUSP12, DUSP13B, DUSP14, DUSP15, DUSP16, DUSP18, DUSP19, DUSP2, DUSP22, DUSP23, DUSP26, DUSP28, DUSP3, DUSP5, DUSP6, DUSP7,
DUSP8, DUSP9, DUT, DUXB, DVL1, DVL2, DVL3, DXO, DYDC1, DYDC2, DYM, DYNAP, DYNC1H1, DYNC1I1, DYNC1I2, DYNC1LI1, DYNC1LI2, DYNC2H1, DYNC2I1, DYNC2I2, DYNC2LI1, DYNLL1, DYNLL2, DYNLRB1, DYNLRB2,
DYNLT1, DYNLT2, DYNLT2B, DYNLT3, DYRK1A, DYRK1B, DYRK2, DYRK3, DYRK4, DYSF, DZANK1, DZIP1, DZIP1L, DZIP3, E2F1, E2F2, E2F3, E2F4, E2F5, E2F6, E4F1, E7EMW9, E7EN36, E7ENT1, E7ENX8,
E7EP86, E7EPV4, E7EQL1, E7EQU4, E7ER63, E7ERG0, E7ETJ0, E9PAM4, E9PBC9, E9PJI5, EAF1, EAF2, EAPP, EARS2, EBAG9, EBF1, EBF4, EBI3, EBNA1BP2, EBP, EBPL, ECD, ECE1, ECE2, ECEL1,
ECH1, ECHDC1, ECHDC2, ECHDC3, ECHS1, ECI1, ECI2, ECM1, ECM2, ECPAS, ECRG4, ECSIT, ECT2, ECT2L, EDA, EDA2R, EDAR, EDARADD, EDC3, EDC4, EDDM3A, EDDM3B, EDEM1, EDEM2, EDEM3,
EDF1, EDIL3, EDN1, EDN2, EDN3, EDNRA, EDNRB, EDRF1, EEA1, EED, EEF1A1, EEF1A2, EEF1AKMT1, EEF1AKMT2, EEF1AKMT3, EEF1B2, EEF1D, EEF1E1, EEF2, EEF2K, EEF2KMT, EEFSEC, EEIG1, EEIG2, EEPD1,
EFCAB10, EFCAB11, EFCAB12, EFCAB13, EFCAB14, EFCAB3, EFCAB5, EFCAB6, EFCAB7, EFCAB8, EFCC1, EFEMP1, EFEMP2, EFHB, EFHC1, EFHC2, EFHD1, EFHD2, EFL1, EFNA1, EFNA2, EFNA4, EFNA5, EFNB1, EFNB2,
EFR3A, EFS, EFTUD2, EGF, EGFL6, EGFL7, EGFL8, EGFLAM, EGFR, EGLN1, EGLN3, EGR1, EGR2, EGR3, EGR4, EHBP1, EHBP1L1, EHD1, EHD2, EHD3, EHD4, EHF, EHHADH, EHMT1, EHMT2,
EI24, EID2, EID2B, EIF1, EIF1AD, EIF1AX, EIF1AY, EIF1B, EIF2A, EIF2AK1, EIF2AK2, EIF2AK3, EIF2AK4, EIF2B1, EIF2B2, EIF2B3, EIF2B4, EIF2B5, EIF2D, EIF2S1, EIF2S2, EIF2S3, EIF2S3B, EIF3A, EIF3B,
EIF3C, EIF3CL, EIF3D, EIF3E, EIF3F, EIF3G, EIF3H, EIF3I, EIF3J, EIF3K, EIF3L, EIF3M, EIF4A1, EIF4A2, EIF4A3, EIF4B, EIF4E, EIF4E1B, EIF4E2, EIF4E3, EIF4EBP1, EIF4EBP2, EIF4EBP3, EIF4ENIF1, EIF4G1,
EIF4G2, EIF4G3, EIF4H, EIF5, EIF5A, EIF5A2, EIF5B, EIF6, EIPR1, ELAC1, ELAC2, ELANE, ELAPOR2, ELAVL1, ELAVL2, ELAVL3, ELAVL4, ELF1, ELF2, ELF3, ELF4, ELF5, ELK1, ELK3, ELK4,
ELL, ELL2, ELL3, ELMO1, ELMO2, ELMO3, ELMOD1, ELMOD2, ELMOD3, ELN, ELOA, ELOA2, ELOA3BP, ELOA3P, ELOB, ELOC, ELOF1, ELOVL1, ELOVL2, ELOVL3, ELOVL5, ELOVL6, ELOVL7, ELP1, ELP2,
ELP3, ELP4, ELP5, ELP6, ELSPBP1, EMB, EMC1, EMC10, EMC2, EMC3, EMC4, EMC6, EMC7, EMC8, EMC9, EMCN, EMD, EME1, EME2, EMID1, EMILIN1, EMILIN2, EMILIN3, EML1, EML2,
EML3, EML4, EML5, EML6, EMP1, EMP2, EMP3, EMSY, EMX1, EMX2, EN1, EN2, ENAH, ENAM, ENC1, ENDOD1, ENDOG, ENDOU, ENDOV, ENG, ENGASE, ENHO, ENKD1, ENO1, ENO2,
ENO3, ENO4, ENOPH1, ENOSF1, ENOX1, ENOX2, ENPEP, ENPP1, ENPP2, ENPP3, ENPP4, ENPP5, ENPP6, ENPP7, ENSA, ENTHD1, ENTPD1, ENTPD2, ENTPD3, ENTPD4, ENTPD5, ENTPD6, ENTPD7, ENTPD8, ENTR1,
ENTREP1, ENTREP2, ENTREP3, ENY2, EOGT, EOLA1, EOMES, EP300, EP400, EP400P1, EPAS1, EPB41, EPB41L1, EPB41L2, EPB41L3, EPB41L4A, EPB41L4B, EPB41L5, EPB42, EPC1, EPC2, EPCAM, EPCIP, EPCIP-AS1, EPDR1,
EPG5, EPGN, EPHA1, EPHA10, EPHA2, EPHA3, EPHA4, EPHA5, EPHA6, EPHA7, EPHA8, EPHB2, EPHB3, EPHB4, EPHB6, EPHX1, EPHX2, EPHX3, EPHX4, EPM2A, EPM2AIP1, EPN1, EPN2, EPN3, EPO,
EPOP, EPOR, EPPK1, EPRS1, EPS15, EPS15L1, EPS8, EPS8L1, EPS8L2, EPS8L3, EPSTI1, EPX, EPYC, ERAL1, ERAP1, ERAP2, ERBB2, ERBB3, ERBB4, ERBIN, ERC1, ERC2, ERCC1, ERCC2, ERCC3,
ERCC4, ERCC5, ERCC6, ERCC6L, ERCC6L2, ERCC8, EREG, ERF, ERG, ERG28, ERGIC1, ERGIC2, ERGIC3, ERH, ERI1, ERI2, ERI3, ERICH1, ERICH2, ERICH3, ERICH4, ERICH5, ERICH6B, ERLEC1, ERLIN1,
ERLIN2, ERMAP, ERMARD, ERMN, ERMP1, ERN1, ERN2, ERO1A, ERO1B, ERP27, ERP29, ERP44, ERRFI1, ERV3-1, ERVFRD-1, ESAM, ESCO1, ESCO2, ESD, ESF1, ESM1, ESPL1, ESPN, ESPNL, ESR1,
ESR2, ESRP1, ESRP2, ESRRA, ESRRB, ESRRG, ESS2, ESYT1, ESYT2, ESYT3, ETAA1, ETF1, ETFA, ETFB, ETFBKMT, ETFDH, ETFRF1, ETHE1, ETNK1, ETNK2, ETNPPL, ETS1, ETS2, ETV1, ETV3,
ETV4, ETV5, ETV6, ETV7, EVA1A, EVA1B, EVA1C, EVC, EVC2, EVI2A, EVI2B, EVI5, EVI5L, EVL, EVPL, EVX1, EVX2, EWSR1, EXD1, EXD2, EXD3, EXO5, EXOC1, EXOC2, EXOC3,
EXOC3-AS1, EXOC3L1, EXOC3L2, EXOC3L4, EXOC4, EXOC5, EXOC6, EXOC6B, EXOC7, EXOC8, EXOG, EXOSC1, EXOSC10, EXOSC2, EXOSC3, EXOSC4, EXOSC5, EXOSC6, EXOSC7, EXOSC8, EXOSC9, EXPH5, EXT1, EXT2, EXTL1,
EXTL2, EXTL3, EYA2, EYA3, EYA4, EYS, EZH1, EZH2, EZHIP, EZR, F10, F11, F11R, F12, F13A1, F13B, F2, F2R, F2RL1, F2RL2, F2Z313, F2Z352, F2Z353, F3, F5,
F5H2M6, F5H5A5, F5H898, F6X152, F7, F8, F8A1, F8A2, F8A3, F8VRJ9, F8WDT6, F8WER4, F9, FA2H, FAABTP, FAAH, FAAH2, FAAP100, FAAP20, FAAP24, FABP1, FABP12, FABP2, FABP3, FABP4,
FABP5, FABP7, FADD, FADS1, FADS2, FADS3, FADS6, FAF1, FAF2, FAH, FAHD1, FAHD2A, FAHD2B, FAIM, FAM107A, FAM107B, FAM110A, FAM110B, FAM110C, FAM110D, FAM111A, FAM111B, FAM114A1, FAM114A2, FAM117A,
FAM117B, FAM120A, FAM120A2P, FAM120AOS, FAM120B, FAM120C, FAM124A, FAM131A, FAM131B, FAM131C, FAM133A, FAM133B, FAM135A, FAM135B, FAM13A, FAM13B, FAM13C, FAM149A, FAM149B1, FAM151A, FAM151B, FAM153A, FAM153B, FAM153CP, FAM156A,
FAM161A, FAM161B, FAM162A, FAM162B, FAM163A, FAM167A, FAM167A-AS1, FAM167B, FAM168A, FAM168B, FAM169A, FAM169BP, FAM170A, FAM170B, FAM171A1, FAM171A2, FAM171B, FAM174A, FAM174B, FAM174C, FAM177A1, FAM177B, FAM178B, FAM180A, FAM180B,
FAM182B, FAM184A, FAM184B, FAM185A, FAM186A, FAM186B, FAM187A, FAM187B, FAM193A, FAM193B, FAM194C, FAM199X, FAM201A, FAM204A, FAM209A, FAM20A, FAM20B, FAM20C, FAM216A, FAM216B, FAM217A, FAM217B, FAM218A, FAM219A, FAM219B,
FAM21D, FAM220A, FAM221A, FAM221B, FAM222A, FAM222B, FAM227A, FAM227B, FAM228B, FAM229B, FAM234A, FAM234B, FAM241A, FAM241B, FAM24A, FAM24B, FAM25G, FAM27B, FAM27C, FAM32A, FAM3A, FAM3B, FAM3C, FAM3D, FAM43A,
FAM43B, FAM47B, FAM47E, FAM50A, FAM50B, FAM53A, FAM53B, FAM53C, FAM76A, FAM76B, FAM78A, FAM78B, FAM81A, FAM81B, FAM86B1, FAM86B2, FAM86C1P, FAM89A, FAM89B, FAM8A1, FAM90A1, FAM91A1, FAM9A, FAM9B, FAN1,
FANCA, FANCB, FANCC, FANCD2, FANCE, FANCF, FANCG, FANCI, FANCL, FANCM, FANK1, FAP, FAR1, FAR2, FARP1, FARP2, FARS2, FARSA, FARSB, FAS, FASLG, FASN, FASTK, FASTKD1, FASTKD2,
FASTKD3, FASTKD4, FASTKD5, FAT1, FAT2, FAT3, FAT4, FAU, FAXC, FAXDC2, FBF1, FBH1, FBL, FBLIM1, FBLN1, FBLN2, FBLN5, FBLN7, FBN1, FBN2, FBN3, FBP1, FBP2, FBRS, FBRSL1,
FBXL12, FBXL13, FBXL14, FBXL15, FBXL16, FBXL17, FBXL18, FBXL19, FBXL2, FBXL20, FBXL22, FBXL3, FBXL4, FBXL5, FBXL6, FBXL7, FBXL8, FBXL9P, FBXO10, FBXO11, FBXO15, FBXO16, FBXO2, FBXO21, FBXO22,
FBXO24, FBXO25, FBXO27, FBXO28, FBXO3, FBXO30, FBXO31, FBXO32, FBXO33, FBXO34, FBXO36, FBXO38, FBXO4, FBXO42, FBXO43, FBXO44, FBXO45, FBXO46, FBXO48, FBXO5, FBXO6, FBXO7, FBXO8, FBXO9, FBXW10,
FBXW10B, FBXW11, FBXW12, FBXW2, FBXW4, FBXW5, FBXW7, FBXW8, FBXW9, FCAMR, FCAR, FCER1A, FCER1G, FCER2, FCF1, FCGBP, FCGR1A, FCGR2A, FCGR2B, FCGR3A, FCGR3B, FCGRT, FCHO1, FCHO2, FCHSD1,
FCHSD2, FCMR, FCN1, FCN2, FCN3, FCRL1, FCRL2, FCRL3, FCRL5, FCRLB, FCSK, FDCSP, FDFT1, FDPS, FDX1, FDXR, FECH, FEM1A, FEM1B, FEM1C, FEN1, FER, FER1L6, FERD3L, FERMT1,
FERMT2, FERMT3, FERRY3, FES, FETUB, FEZ1, FEZ2, FFAR3, FFAR4, FGA, FGB, FGD1, FGD2, FGD3, FGD4, FGD5, FGD6, FGF1, FGF10, FGF11, FGF12, FGF13, FGF16, FGF17, FGF19,
FGF2, FGF3, FGF5, FGF7, FGF9, FGFBP2, FGFBP3, FGFR1, FGFR1OP2, FGFR2, FGFR3, FGFR4, FGFRL1, FGG, FGGY, FGL1, FGL2, FGR, FH, FHAD1, FHDC1, FHIP1A, FHIP1B, FHIP2A, FHIP2B,
FHIT, FHL1, FHL2, FHL3, FHL5, FHOD1, FHOD3, FIBCD1, FIBIN, FIBP, FICD, FIG4, FIGN, FIGNL1, FILIP1, FILIP1L, FIMP1, FIP1L1, FIRRM, FIS1, FITM1, FITM2, FIZ1, FJX1, FKBP10,
FKBP11, FKBP14, FKBP15, FKBP1A, FKBP1B, FKBP1C, FKBP2, FKBP3, FKBP4, FKBP5, FKBP6, FKBP7, FKBP8, FKBP9, FKBPL, FKRP, FKSG49, FKTN, FLACC1, FLAD1, FLCN, FLG, FLG2, FLI1, FLII,
FLJ00096, FLJ22184, FLNA, FLNB, FLNC, FLOT1, FLOT2, FLRT1, FLRT2, FLRT3, FLT1, FLT3, FLT3LG, FLT4, FLVCR1, FLVCR2, FLYWCH1, FLYWCH2, FMC1, FMN1, FMN2, FMNL1, FMNL2, FMNL3, FMO1,
FMO2, FMO3, FMO4, FMO5, FMOD, FMR1, FMR1NB, FN1, FN3K, FN3KRP, FNBP1, FNBP1L, FNBP4, FNDC1, FNDC10, FNDC11, FNDC3A, FNDC3B, FNDC4, FNDC5, FNDC7, FNDC8, FNDC9, FNIP1, FNIP2,
FNTA, FOCAD, FOLH1, FOLR1, FOLR2, FOLR3, FOS, FOSB, FOSL1, FOSL2, FOXA1, FOXA3, FOXB1, FOXC1, FOXC2, FOXD3, FOXD4, FOXD4L1, FOXD4L3, FOXD4L4, FOXD4L5, FOXD4L6, FOXF1, FOXH1, FOXI1,
FOXI2, FOXJ1, FOXJ2, FOXJ3, FOXK1, FOXK2, FOXL1, FOXM1, FOXN1, FOXN2, FOXN3, FOXN4, FOXO1, FOXO3, FOXO4, FOXP1, FOXP2, FOXP4, FOXQ1, FOXRED1, FOXRED2, FOXS1, FP15737, FPGS, FPR1,
FPR3, FRA10AC1, FRAS1, FRAT1, FRAT2, FREM1, FREM2, FREM3, FRG1, FRG1BP, FRG2, FRG2B, FRG2C, FRK, FRMD1, FRMD3, FRMD4A, FRMD4B, FRMD5, FRMD6, FRMD7, FRMD8, FRMPD1, FRMPD2, FRMPD4,
FRRS1, FRS2, FRS3, FRY, FRYL, FRZB, FSAF1, FSCB, FSCN1, FSD1, FSD1L, FSD2, FSIP1, FSIP2, FST, FSTL1, FSTL3, FSTL4, FSTL5, FTCD, FTH1, FTL, FTMT, FTO, FTSJ1,
FTSJ3, FUBP1, FUBP3, FUCA1, FUCA2, FUNDC1, FUNDC2, FUOM, FURIN, FUS, FUT1, FUT2, FUT3, FUT4, FUT5, FUT6, FUT7, FUT8, FUZ, FXN, FXR1, FXR2, FXYD1, FXYD2, FXYD3,
FXYD4, FXYD5, FXYD6, FXYD7, FYB1, FYB2, FYCO1, FYN, FYRD1, FYTTD1, FZD1, FZD10, FZD2, FZD3, FZD4, FZD5, FZD6, FZD7, FZD8, FZR1, G0S2, G2E3, G3BP1, G3BP2, G5E942,
G5E958, G5E9X9, G6PC1, G6PC3, G6PD, GAA, GAB1, GAB2, GAB3, GAB4, GABARAP, GABARAPL2, GABARAPL3, GABBR1, GABBR2, GABPA, GABPB1, GABPB2, GABRA2, GABRA4, GABRA6, GABRB1, GABRB2, GABRB3, GABRD,
GABRE, GABRG1, GABRG3, GABRP, GABRQ, GABRR2, GAD1, GAD2, GADD45A, GADD45B, GADD45G, GADD45GIP1, GADL1, GAGE2B, GAK, GAL3ST1, GAL3ST3, GAL3ST4, GALC, GALE, GALK1, GALK2, GALM, GALNS, GALNT1,
GALNT10, GALNT11, GALNT12, GALNT13, GALNT14, GALNT15, GALNT16, GALNT17, GALNT18, GALNT2, GALNT3, GALNT5, GALNT6, GALNT7, GALNT8, GALNT9, GALNTL5, GALNTL6, GALP, GALR2, GALT, GAMT, GAN, GANAB, GANC,
GAPDH, GAPDHS, GAPT, GAPVD1, GAR1, GAREM1, GAREM2, GARIN1A, GARIN1B, GARIN2, GARIN3, GARIN4, GARIN5A, GARIN5B, GARIN6, GARNL3, GARRE1, GARS1, GART, GAS1, GAS2, GAS2L1, GAS2L2, GAS2L3, GAS6,
GAS7, GAS8-AS1, GASK1A, GASK1B, GATA1, GATA2, GATA3, GATA4, GATA6, GATAD1, GATAD2A, GATAD2B, GATB, GATC, GATD1, GATD3, GATM, GBA1, GBA2, GBE1, GBF1, GBGT1, GBP1, GBP2, GBP3,
GBP4, GBP5, GBP6, GBP7, GBX2, GC, GCA, GCAT, GCC1, GCC2, GCDH, GCFC2, GCG, GCGR, GCH1, GCHFR, GCK, GCKR, GCLC, GCLM, GCM1, GCM2, GCN1, GCNA, GCNT1,
GCNT2, GCNT3, GCNT4, GCNT7, GCOM1, GCSAM, GCSAML, GCSH, GDA, GDAP1, GDAP1L1, GDAP2, GDE1, GDF10, GDF11, GDF15, GDF2, GDF5, GDF5-AS1, GDF6, GDF7, GDI1, GDI2, GDNF, GDPD1,
GDPD2, GDPD3, GDPD4, GDPD5, GDPGP1, GEM, GEMIN2, GEMIN4, GEMIN5, GEMIN6, GEMIN7, GEMIN8, GEN1, GET1, GET3, GET4, GFAP, GFER, GFI1, GFI1B, GFM1, GFM2, GFOD1, GFOD2, GFPT1,
GFPT2, GFRA1, GFRA2, GFRA3, GFRAL, GFUS, GGA1, GGA2, GGA3, GGACT, GGCT, GGCX, GGH, GGN, GGNBP2, GGPS1, GGT1, GGT2P, GGT5, GGT6, GGT7, GGTLC1, GGTLC2, GGTLC3, GH2,
GHDC, GHITM, GHR, GHRL, GHSR, GID4, GID8, GIGYF1, GIGYF2, GIMAP1, GIMAP2, GIMAP4, GIMAP5, GIMAP6, GIMAP7, GIMAP8, GIN1, GINM1, GINS1, GINS2, GINS3, GINS4, GIP, GIPC1, GIPC2,
GIPC3, GIPR, GIT1, GIT2, GJA1, GJA10, GJA4, GJA5, GJA9, GJB1, GJB2, GJB5, GJB6, GJC1, GJC3, GJD2, GJD3, GJD4, GK, GK2, GK5, GKAP1, GKN1, GLA, GLB1,
GLB1L, GLB1L2, GLB1L3, GLCCI1, GLCE, GLDC, GLDN, GLE1, GLG1, GLI1, GLI2, GLI3, GLIPR1, GLIPR1L1, GLIPR1L2, GLIPR2, GLIS1, GLIS2, GLIS3, GLMN, GLMP, GLO1, GLOD4, GLOD5, GLP1R,
GLP2R, GLRA1, GLRA2, GLRA3, GLRA4, GLRB, GLRX, GLRX2, GLRX3, GLRX5, GLS, GLS2, GLT1D1, GLT6D1, GLT8D1, GLT8D2, GLTP, GLTPD2, GLUD1, GLUD2, GLUL, GLYAT, GLYATL1, GLYATL2, GLYATL3,
GLYCTK, GLYR1, GM2A, GMCL1, GMDS, GMEB1, GMEB2, GMFB, GMFG, GMIP, GMNC, GMNN, GMPPA, GMPPB, GMPR, GMPR2, GMPS, GNA11, GNA12, GNA13, GNA14, GNA15, GNAI1, GNAI2, GNAI3
